Set: centrosome duplication (GO:0051298)
Species: Drosophila melanogaster
Database: FlyEnrichr library GO Biological Process GeneRIF Predicted zscore
Set type: genes predicted for the term from their co-expression with genes already linked to it

Genes (10):
asl, Caf1-55, CoRest, dup, Incenp, Klp67A, Marcal1, polo, Sse, sub
